gender
Homo sapiens, Harmonizome dataset GeneRIF Biological Term Annotations

Set type: biological term
Association: gene-biological term associations from literature-supported statements describing functions of genes
Measurement: association by literature curation

Genes (280):
ABCA1, ABCB1, ABCG1, ACE, ACE2, ACP1, ADA, ADAMTS13, ADH1B, ADIPOQ, ADRB2, AGT, AGTR1, AHSG, AKAP10, ALB, ALDH2, APC, APOA1, APOA5, APOB, APOC1, APOC3, APOE, APP,
AR, ATP10A, B2M, BACE2, BAIAP3, BAX, BCHE, BDNF, BMPR2, BRAF, BRCA1, BRCA2, BSG, C3, CAPN3, CASP3, CCDC62, CCNB1, CCND1, CCND2, CD247, CDC23, CDH1, CDKN2A, CEBPA,
CETP, CFHR5, CHI3L1, CHIT1, CHRNB2, CLU, CNR1, COL25A1, COMT, CRP, CST3, CTLA4, CXCL8, CXCR1, CXCR3, CYP11B2, CYP19A1, CYP1B1, CYP2A6, CYP2B6, CYP7A1, CYSLTR1, DAO, DHCR24, DRD4,
DTNBP1, EDN3, EGF, EGFR, EPB41, EPX, ERCC1, ESR1, ESR2, FABP3, FGF23, FKBP5, FLT4, FTO, GABRA2, GAD2, GCG, GCH1, GCLC, GDNF, GHRL, GNAL, GNMT, GPC4, GPT,
GRN, GSK3B, GSTA1, GSTM1, HBA1, HDAC1, HLA-A, HLA-B, HLA-G, HP, HRAS, HSD11B2, HTR2A, HTR2C, HTT, IFNG, IFNL3, IGF1, IGF2, IGFBP1, IGFBP3, IL10, IL17A, IL18, IL1A,
IL1B, IL1R1, IL1RN, IL21, IL2RA, IL6, INS, IRAK4, IRS1, JAK2, KDM5D, KRAS, LACRT, LBP, LCN2, LCP1, LDLR, LEP, LEPR, LGALS3, LIPC, LMNA, LPL, LRRK2, LTA,
LTBP1, MAOA, MAOB, MAPK3, MBD1, MBL2, MC4R, MDM2, MGMT, MIF, MIR137, MIR146A, MIR181C, MIR196A2, MIR34B, MIR34C, MLH1, MMP1, MMP10, MMP3, MMP8, MMP9, MSH2, MTHFR, MTOR,
MTR, MYBPC3, MYH7, NAMPT, NCOA3, NCR1, NF2, NGF, NOB1, NOS1, NOS1AP, NOS3, NPPB, NTSR1, PCSK9, PEPD, PER2, PKP2, PLA2G7, PLS3, PNPLA3, PPARA, PPARD, PPARG, PPP3CC,
PRF1, PRKACB, PRKCI, PRL, PRNP, PROC, PROCR, PSEN1, PTGS1, PTH, PTPN11, PTTG1, PYGM, RARB, RASSF1, RBP4, RECK, RELN, RETN, RHD, RLN1, RNASE3, S100B, SAA1, SCARB1,
SCN1A, SCNN1A, SERPINE1, SHBG, SIRPG, SLC11A2, SLC12A3, SLC6A2, SLC6A3, SLC6A4, SLCO1B1, SMAD3, SNCA, SOD1, SOD2, SOST, SRD5A1, SRD5A2, STAT3, STGC3, STMN1, SULT1E1, TAGLN2, TCF7L2, TET1,
TF, TFRC, TGFB1, TGFB2, TIMP1, TLR2, TLR3, TLR4, TLR9, TNF, TNFRSF10A, TNFRSF14, TNFSF14, TNNI3, TP53, TPH2, TSLP, TYMS, UGT1A, UGT1A1, UGT2B15, USF1, VCAM1, VDR, VEGFA,
VKORC1, VN1R1, VWF, XDH, XPC
